# TG(20:4(5Z,8Z,11Z,14Z)/24:0/20:5(5Z,8Z,11Z,14Z,17Z))

Organism: Homo sapiens
Source: Harmonizome dataset HMDB Metabolites of Enzymes
Set type: metabolite
Association: protein-metabolite associations by manual literature curation
Measurement: association by literature curation

Genes (34):
- APOB (apolipoprotein B)
- PNLIPRP2 (pancreatic lipase related protein 2 (gene/pseudogene))
- APOE (apolipoprotein E)
- PNPLA4 (patatin like domain 4, phospholipase and triacylglycerol lipase)
- MOGAT1 (monoacylglycerol O-acyltransferase 1)
- P4HB (prolyl 4-hydroxylase subunit beta)
- LIPA (lipase A, lysosomal acid type)
- DGAT2 (diacylglycerol O-acyltransferase 2)
- CPT2 (carnitine palmitoyltransferase 2)
- PLB1 (phospholipase B1)
- PNLIPRP1 (pancreatic lipase related protein 1)
- APOC3 (apolipoprotein C3)
- DGAT1 (diacylglycerol O-acyltransferase 1)
- APOA1 (apolipoprotein A1)
- MOGAT2 (monoacylglycerol O-acyltransferase 2)
- LPL (lipoprotein lipase)
- CES1 (carboxylesterase 1)
- LIPG (lipase G, endothelial type)
- CETP (cholesteryl ester transfer protein)
- APOA4 (apolipoprotein A4)
- CEL (carboxyl ester lipase)
- LIPE (lipase E, hormone sensitive type)
- MTTP (microsomal triglyceride transfer protein)
- PNPLA3 (patatin like domain 3, 1-acylglycerol-3-phosphate O-acyltransferase)
- MGLL (monoglyceride lipase)
- LIPC (lipase C, hepatic type)
- CPT1A (carnitine palmitoyltransferase 1A)
- APOA5 (apolipoprotein A5)
- PNLIP (pancreatic lipase)
- LIPF (lipase F, gastric type)
- CD36 (CD36 molecule (CD36 blood group))
- SLC27A1 (solute carrier family 27 member 1)
- CPT1B (carnitine palmitoyltransferase 1B)
- MOGAT3 (monoacylglycerol O-acyltransferase 3)

Link: http://www.hmdb.ca/metabolites/HMDB54085
